response to endoplasmic reticulum stress
Caenorhabditis elegans, Gene Ontology annotations

Any process that results in a change in state or activity of a cell (in terms of movement, secretion, enzyme production, gene expression, etc.) as a result of a stress acting at the endoplasmic reticulum. ER stress usually results from the accumulation of unfolded or misfolded proteins in the ER lumen.

Identifier: GO:0034976
Synonyms: cellular response to endoplasmic reticulum stress; ER stress response; response to ER stress
Parent terms: is a cellular response to stress
Child terms with annotated genes: endoplasmic reticulum unfolded protein response (177); regulation of translation in response to endoplasmic reticulum stress (1); ERAD pathway (49)
Aspect: biological process
Evidence codes: IBA biological aspect of ancestor; IEA electronic annotation; IGI genetic interaction; IMP mutant phenotype

Genes annotated directly (13):
- pink-1 (Serine/threonine-protein kinase pink-1, mitochondrial): involved in, IGI with lrk-1 PMID:19251702
- sin-3 (Paired amphipathic helix protein sin-3): acts upstream of or within, IGI with xbp-1 (part of defense response to other organism) PMID:30287474
- kgb-1 (GLH-binding kinase 1): involved in, IMP PMID:18809575
- shc-1 (SHC-transforming protein homolog 1): involved in, IMP PMID:18809575
- hpl-2 (Chromobox protein homolog hpl-2): involved in, IMP PMID:24715729
- hcf-1 (Host cell factor homolog hcf-1): acts upstream of or within, IGI with xbp-1 (part of defense response to other organism) PMID:30287474
- fkh-9 (Forkhead transcription factor fkh-9): acts upstream of or within, IGI with xbp-1 (part of defense response to other organism) PMID:30287474
- uba-5 (Ubiquitin-like modifier-activating enzyme 5): involved in, IMP PMID:23449979
- pmk-1 (Mitogen-activated protein kinase pmk-1): involved in, IMP PMID:22125500
- lrk-1 (Leucine-rich repeat serine/threonine-protein kinase 1): involved in, IMP PMID:19251702
- ero-1 (Endoplasmic oxidoreductin;Endoplasmic reticulum oxidoreductin-1): involved in, IMP PMID:15601821
- arid-1 (AT-rich interactive domain-containing protein arid-1): acts upstream of or within, IGI with xbp-1 (part of defense response to other organism) PMID:30287474
- xbp-1 (X-box-binding protein 1): involved in, IMP (part of defense response to Gram-negative bacterium) PMID:20182512; IGI with pek-1 (part of response to heat) PMID:22125500; IMP (part of determination of adult lifespan) PMID:23791175

Genes annotated directly: involved in, IEA (5):
- cdc-48.1 (Transitional endoplasmic reticulum ATPase homolog 1)
- cdc-48.2 (Transitional endoplasmic reticulum ATPase homolog 2)
- ire-1 (Serine/threonine-protein kinase;non-specific serine/threonine protein kinase)
- mans-3 (alpha-1,2-Mannosidase)
- pek-1 (Eukaryotic translation initiation factor 2-alpha kinase pek-1)

Genes annotated directly: involved in, IBA (12):
Y49E10.4, pdi-6, C14B9.2, tmem-258, ufc-1, ufl-1, ufm-1, pdi-2, pdi-1, M04D5.1, Y59C2A.2, pdi-3

Further genes annotated to more specific terms (198):
gly-5 T06D8.9 fbxb-53 clec-121 ZC168.2 atf-6 nas-38 T14G8.3 Y105E8A.2 appg-2 dpy-18 abu-10 ile-1 srp-7 catp-3 C14B1.3 Y41C4A.11 uggt-2 pqn-2 pqn-78 B0303.4 cdr-4 clec-67 Y54G2A.18 rrf-2
fipr-24 rtcb-1 F32D8.7 D2096.6 hsp-16.11 sec-22 hut-1 ger-1 pqn-57 rfgp-1 cdkr-3 R12E2.13 nck-1 dnj-28 hsp-70 cup-2 col-109 ubxn-4 warf-1 gst-38 hrdl-1 skn-1 abu-6 lec-8 hsp-16.49
sdz-35 T24H7.2 pqn-74 mans-4 jamp-1 gale-1 lgmn-1 manf-1 cht-1 F38B6.6 abu-11 F57B9.3 sec-12 dhhc-10 ckb-4 F54C8.7 mpdu-1 T09D3.3 pqn-91 tbb-6 cnx-1 npl-4.2 abu-9 arl-6 spcs-2
mans-2 rft-2 tmbi-4 bus-5 hsp-4 rnf-5 F18H3.4 C36B7.6 abu-15 Y58A7A.5 F10C2.5 F52B11.2 idpp-9 fbxa-60 F46C5.9 ubc-13 T20D4.7 irld-6 cutc-1 ZK688.5 bre-1 serp-1.2 pqn-76 dsc-4 rer-1
F35B3.3 C04E6.5 spcs-3 sec-11 acl-12 sre-23 ZK1307.8 crld-1 ubc-26 R02D3.8 imp-2 ubc-14 marc-6 let-607 ggtb-1 rpt-4 ecps-1 pqn-16 sel-11 stc-1 unc-68 apy-1 spcs-1 pqn-54 pqn-71
gst-1 F22E5.6 pqn-90 ubc-23 pept-2 enpl-1 abu-8 mals-1 mans-1 rnf-145 frpr-11 ckb-2 ubql-1 sox-2 lips-11 uggt-1 dnj-7 erd-2.1 ufd-2 nlp-28 crt-1 png-1 Y5H2A.4 ech-3 serp-1.1
hsp-16.1 col-89 ostb-1 hsp-16.41 vsra-1 snap-1 abu-1 bca-1 nsf-1 rnf-121 sca-1 F07A11.4 ubc-6 T13C5.6 ubxn-3 Y38F1A.2 rfgp-2 fis-2 Y41E3.8 der-2 F48E8.4 abu-7 npl-4.1 tag-353 acs-11
tmed-1 hsp-3 abu-4 dnj-27 tag-335 gad-3 cbp-3 C47E12.3 hsp-16.48 idpc-2 abu-5 idpc-5 pqn-79 lonp-1 ufd-1 sel-1 ubxn-1 R07E5.7 F41B4.3 vms-1 ZC506.1 gfat-1 abu-2
